Gene set: negative regulation of protein-containing complex disassembly
Species: Homo sapiens
Database: Harmonizome dataset GO Biological Process Annotations 2025
Link: http://amigo.geneontology.org/amigo/term/GO:0043242
Set type: biological process
Association: gene-biological process associations from curated gene annotations
Measurement: association by literature curation

Genes (9):
TNF, SLN, PHF23, IRAK3, UBQLN4, HDAC6, CLEC16A, TMEM39A, RUBCN
